Organism: Mus musculus
Source: DoRothEA, low-confidence levels D and E
Confidence scale: A (highest, curated) to E (lowest, predicted from motifs or co-expression)

Confidence E, positive mode of regulation (865):
3425401B19Rik, 4930558K02Rik, 5730480H06Rik, Abra, Acacb, Acap3, Ackr1, Acp5, Acsm2, Acta1, Actc1, Actl9, Actn2, Acy1, Adcy5, Adcy9, Adgb, Adgrg6, Adgrl3, Adi1, Adpgk, Adprhl1, Adra2c, Agtpbp1, Akap1,
Akap8, Akp3, Akr7a5, Akt1, Aldh3b1, Alpi, Alppl2, Ampd1, Ank1, Ank3, Ankdd1a, Ankrd1, Ankrd2, Anp32b, Ap4s1, Ap5z1, Apba1, Apobec2, Arfip1, Arglu1, Arhgap10, Arhgap27, Arhgap33, Arhgap45, Arhgap8,
Arhgef10l, Arhgef16, Ark2c, Arpc2, Arpp21, Arsg, Asb10, Asb15, Asb18, Asb2, Asb5, Astn2, Atad3a, Atg16l2, Atosb, Atp11b, Atp1a3, Atp2a1, Atp6ap2, Atp8b1, AY761185, Bap1, BC004004, Bcam, Best3,
Bicdl1, Bivm, Bmp3, Bmp4, Bmpr2, Boc, Bpifa1, Bpifa3, Bpifa5, Bpifb3, Brd4, Btnl9, C2cd3, Ca3, Cabp1, Cabp4, Cabs1, Cacna1b, Cacna1h, Cacna1s, Cacna2d3, Cacng1, Cacng2, Cacng6, Cactin,
Cacul1, Camkk2, Camsap1, Cap2, Capn1, Capza1, Capza1b, Casp2, Cav3, Cbx5, Ccdc12, Ccdc13, Ccdc185, Ccdc88c, Ccdc9b, Ccer1, Ccndbp1, Cd164l2, Cd63, Cd9, Cdc14a, Cdca3, Cdh15, Cdk5r1, Cdkl3,
Cdnf, Cdrt4, Ceacam1, Ceacam10, Ceacam15, Ceacam2, Ceacam9, Celf4, Cemip2, Cfap298, Cfap61, Chd3, Chd7, Chmp4c, Chp1, Chpf, Chrd, Chrna1, Chrna9, Chrnd, Chrng, Ciz1, CK137956, Ckap2, Ckm,
Ckmt2, Cldn2, Clec18a, Clip2, Clk1, Clock, Clps, Cmya5, Col12a1, Cox6a2, Cpeb1, Cplane1, Cpsf7, Crh, Crhr2, Crip2, Crnkl1, Csdc2, Csf1r, Csn3, Csrp3, Ctnna1, Ctnnb1, Ctrb1, Ctu2,
Ctxn3, Cyc1, Cylc1, Cyp2w1, Cyp3a11, Cyp3a13, Cyp3a16, Cyp3a25, Cyp3a41a, Cyp3a41b, Cyp3a44, Cyp3a57, Cyp3a59, Dbf4, Dbndd1, Dcbld1, Dclre1c, Ddn, Ddt, Ddx31, Ddx51, Defa17, Defa2, Defa20, Defa21,
Defa22, Defa23, Defa24, Defa25, Defa26, Defa27, Defa28, Defa29, Defa3, Defa30, Defa31, Defa32, Defa33, Defa34, Defa35, Defa36, Defa37, Defa38, Defa39, Defa40, Defa41, Defa42, Defa43, Defa5, Defb36,
Derl1, Des, Dhdds, Dhrs7c, Dmkn, Dmrt1, Dmrtb1, Dnah2, Dnajb8, Dnali1, Dnmt1, Dnmt3b, Dnmt3c, Dnmt3l, Dock9, Dok3, Dppa3, Dpysl2, Drc11, Drc4, Drp2, Dus2, Dusp13, Edn2, Eef1a2,
Eef1g, Eeig2, Efcab6, Egr2, Ehd2, Eif2b4, Eif4e3, Eif4g2, Elf5, Elp4, Emc1, Emilin1, En1, Entpd8, Entrep3, Epha10, Epn2, Erc1, Ercc5, Erf, Ern1, Espn, Etfb, Etfbl, Etv5,
Exd1, F8, Fabp3, Fam25a, Faxc, Fbln7, Fbn1, Fbp2, Fbxl14, Fbxo40, Fbxw7, Fcnb, Fdx1, Fezf2, Fgf11, Fgf23, Fign, Fmn1, Fn3k, Folr1, Foxb2, Foxn2, Fxyd2, Gabrd, Gak,
Galnt15, Garin5b, Ggt1, Gh, Ghrl, Gjb3, Gk2, Glg1, Gmnn, Gng8, Gpn1, Gpr39, Gramd4, Grid1, Grk1, Gsap, Gsdmd, Gsx1, Habp2, Hand2, Hcrt, Herpud2, Hes6, Hic2, Hjv,
Hmgb2, Hoxc13, Hoxc4, Hoxc5, Hoxc6, Hrc, Hsd17b10, Hsf4, Hspa14, Hspa5, Hspb3, Hspb7, Htr2a, Htra1, Id1, Idi2, Iffo1, Igfn1, Iglc1, Iglc2, Iglc3, Iglc4, Il12b, Il1f10, Il2rg,
Immp1l, Iqsec2, Irf4, Irx1, Isx, Itga11, Itgb2, Itgb3, Jph1, Kansl1, Katnbl1, Kazald1, Kazn, Kcne5, Kcnj10, Kcns2, Kctd10, Kdm6b, Kif1a, Klf13, Klhl40, Klhl41, Kmt5b, Kremen2, Krt35,
Krt7, Krt75, Krt79, Krt80, Krt82, Krtap1-5, Krtap11-1, Krtap3-1, Krtap4-7, Krtap5-2, Krtap8-1, Ky, L3mbtl4, Laptm5, Large1, Larp1b, Lcn12, Ldb3, Lilra5, Lilra6, Limk2, Llgl2, Lmod2, Lmod3, Lpin1,
Lrfn5, Lrrc10, Lrrc14b, Lrrc26, Lrrc37a, Lrrc38, Lrrc43, Lrrc74b, Lrrfip1, Lsp1, Ltbp4, Ltf, Ltk, Ly6d, Lysmd4, Lyst, Mab21l4, Macf1, Macrod1, Maea, Magel2, Mamld1, Man1c1, Man2a2, Map2k5,
Map3k11, Map4k4, Mast1, Maz, Mb, Mbl2, Mbnl3, Mbp, Mknk2, Mlip, Mmadhc, Mmp17, Mms19, Mprip, Mpst, Mrc2, Ms4a15, Msgn1, Msh3, Mt4, Mta1, Mtf2, Mtfr1l, Mybpc1, Mybpc2,
Mybph, Myef2, Myf6, Myh1, Myh6, Myh7, Myh8, Myl1, Myl2, Myl3, Mylk2, Mylpf, Mymk, Myo18b, Myo1d, Myo5a, Myocd, Myod1, Myorg, Myot, Myoz1, Myoz2, Mypn, Naaladl1, Nacc2,
Nadk, Ncor2, Ndufa13, Ndufb7, Neb, Neu1, Nfatc3, Niban2, Nkg7, Nme3, Nmi, Nmrk2, Noc2l, Noc4l, Nod2, Nop9, Npc1l1, Nrap, Nrdc, Nt5c1b, Numa1, Nusap1, Nxn, Nxpe3, Nxph1,
Ociad1, Odf2, Olfr13, Onecut2, Orc3, Otop3, Otos, Otud4, Otud7b, Otx2, Ovol3, P4ha2, Pank2, Papln, Paqr9, Parvg, Pax2, Pcgf3, Pcsk7, Pcx, Pdcl2, Pde4a, Pde4c, Pde9a, Pdha2,
Peg3, Pepd, Pex5l, Pfkl, Pfn2, Pglyrp3, Pglyrp4, Pgpep1, Pgs1, Phlda2, Phlda3, Phyh, Pick1, Piezo1, Pip, Pira2, Pirb, Pkm, Pla2g2f, Plch2, Plec, Plekhg3, Plk2, Plpp4, Plpp7,
Plxnb1, Pmaip1, Pmch, Pnisr, Pnrc1, Pogk, Pold2, Pold4, Polq, Polr2j, Pou3f4, Ppfia3, Ppm1h, Ppp1r12c, Ppp1r13b, Ppp1r14b, Ppp1r16b, Ppp1r27, Ppp1r3a, Ppp1r3b, Ppp1r3c, Ppp1r3d, Ppp3ca, Prcd, Prdm14,
Prep, Prr15, Prr5, Prrg3, Prss1, Prss2, Prss27, Prss3, Psmd2, Ptch1, Ptgdr2, Ptger1, Pth, Ptma, Pycr3, Pygm, Qpctl, Rab5if, Rab9b, Rala, Ranbp9, Rapgef4, Rapgef5, Rapsn, Rarres2,
Rasgef1c, Rasl11b, Rbfox1, Rbm24, Rbmy, Rcan1, Rdh5, Reep5, Reps2, Rgr, Rgs8, Ripor1, Rit2, Rmi2, Rnf146, Rnf166, Rnf214, Rnf223, Rnf40, Rora, Rpl3l, Rps18, Rptn, Rspo2, Rtbdn,
Runx1, Rusc1, Rwdd1, Ryr1, Sacs, Samd4b, Sbk2, Scmh1, Sct, Sdhaf2, Selenos, Selenov, Sema3d, Sema4g, Septin3, Serinc2, Serpina7, Serpinb12, Sertad3, Setdb2, Sftpc, Sgcg, Sh2b1, Sh2d6, Sh3bp2,
Sh3glb1, Shd, Shisa7, Sidt2, Siglec1, Sipa1, Six6, Sla2, Slain1, Slc12a9, Slc13a5, Slc16a3, Slc1a6, Slc20a1, Slc22a12, Slc22a6, Slc26a4, Slc35g3, Slc43a2, Slc44a1, Slc47a1, Slc49a3, Slc5a11, Slc66a2, Slc6a1,
Slc7a2, Slco1b2, Slco3a1, Slf2, Smc5, Smco1, Smim5, Smox, Smpd3, Smpx, Smyd1, Sned1, Snrpd2, Snx17, Snx4, Socs1, Sos1, Sp6, Spaca1, Spaca7, Spata31d1a, Spata31d1b, Spata31d1c, Spata31d1d, Spg7,
Sphk1, Spire2, Spmap2, Spmip9, Spns2, Spopfm1, Spopfm2, Spopfm3, Sppl2c, Sprr4, Sptb, Sqstm1, Srebf1, Srp9, St7l, Stac3, Stard10, Stim1, Stmn1, Sun1, Svil, Sympk, Sync, Syne2, Synpo2l,
Synrg, Sypl2, Syt16, Syt17, Syt2, Syt8, Sytl1, Tacc2, Tada2b, Taf10, Tatdn2, Tbc1d21, Tbx2, Tcap, Tcerg1l, Tcf3, Tdpoz1, Tdpoz2, Tdpoz3, Tdpoz4, Tdpoz5, Tdpoz6, Tdpoz7, Tdpoz8, Tdpoz9,
Tead1, Tecrl, Tex55, Tfdp2, Tgif2, Tgoln1, Thap4, Thpo, Tiam2, Tigd4, Timp3, Tlcd1, Tle2, Tmed2, Tmem131, Tmem139, Tmem181a, Tmem198, Tmem200c, Tmem215, Tmem239, Tmem25, Tmem266, Tmem74b, Tmigd1,
Tnfrsf13c, Tnfrsf18, Tnk2, Tnnc1, Tnnc2, Tnni1, Tnni2, Tnnt1, Tnnt3, Tns2, Tpm2, Tram1l1, Trappc10, Trdn, Trib1, Trim17, Trim54, Trim55, Trim63, Trim66, Trim72, Trp53inp2, Trpv1, Try10, Try4,
Try5, Tsc22d4, Tshz3, Tssk6, Tst, Ttk, Ttll1, Ttll4, Ttn, Ttyh1, Tuba8, Tufm, Txk, Ube2m, Ube3b, Ube3d, Ugp2, Umod, Unc13d, Unc45b, Unc5a, Unc93a, Unc93a2, Urgcp, Uros,
Usp14, Usp5, Vamp3, Vash1, Vgll2, Vps16, Vps52, Vwce, Wars2, Wasf2, Wdfy3, Wdr13, Wdr90, Wnt5b, Wwtr1, Xirp1, Xirp2, Xpo7, Xrcc2, Yjefn3, Ywhah, Ywhaz, Zbtb16, Zbtb48, Zdhhc14,
Zdhhc2, Zfp3, Zfp30, Zfp457, Zfp580, Zfp595, Zfp738, Zfp78, Zfp804b, Zfp953, Zglp1, Zic3, Zmym4, Znrf4, Zscan18

Transcription factor: Myog (myogenin)
